Radial polydactyly
Homo sapiens, Enrichr library DisGeNET

Set type: genes associated with a disease
Resource: https://www.disgenet.org

Genes (25):
- AGO2 (argonaute RISC catalytic component 2)
- CCN6 (cellular communication network factor 6)
- CDC45 (cell division cycle 45)
- CEP120 (centrosomal protein 120)
- COLEC10 (collectin subfamily member 10)
- DYNC2I1 (dynein 2 intermediate chain 1)
- ETV4 (ETS variant transcription factor 4)
- ETV5 (ETS variant transcription factor 5)
- FGF10 (fibroblast growth factor 10)
- FGFR2 (fibroblast growth factor receptor 2)
- FGFR3 (fibroblast growth factor receptor 3)
- GLI3 (GLI family zinc finger 3)
- HOXD13 (homeobox D13)
- HPD (4-hydroxyphenylpyruvate dioxygenase)
- KIAA0586 (KIAA0586)
- KIF7 (kinesin family member 7)
- LMBR1 (limb development membrane protein 1)
- MEGF8 (multiple EGF like domains 8)
- PITX1 (paired like homeodomain 1)
- SALL4 (spalt like transcription factor 4)
- SHFM3 (Split-hand/foot malformation 3)
- SHH (sonic hedgehog signaling molecule)
- TULP3 (TUB like protein 3)
- VSX1 (visual system homeobox 1)
- ZSWIM6 (zinc finger SWIM-type containing 6)
